Disease: Borjeson-Forssman-Lehmann syndrome
Species: Homo sapiens
Database: Orphanet rare diseases and associated genes
Description: Borjeson-Forssman-Lehmann syndrome (BFLS) is a rare X-linked obesity syndrome characterized by intellectual deficit, truncal obesity, characteristic facial features, hypogonadism, tapered fingers and short toes.
Identifier: ORPHA:127
Parent terms: is a Rare disorder with ptosis; is a Syndromic obesity; is a Multiple congenital anomalies/dysmorphic syndrome-intellectual disability; is a Monogenic disease with epilepsy; is a Genetic multiple congenital anomalies/dysmorphic syndrome-intellectual disability

Associated genes (1):
- PHF6 (PHD finger protein 6): disease-causing germline mutation(s) (loss of function), PMID:12415272 PMID:23229552
